Organism: Homo sapiens
Source: Harmonizome dataset TISSUES Text-mining Tissue Protein Expression Evidence Scores
Set type: tissue
Association: protein-tissue associations from automated text-mining of biomedical literature
Measurement: association by text-mining

Genes (26):
- TAMALIN (trafficking regulator and scaffold protein tamalin)
- IGBP1 (immunoglobulin binding protein 1)
- BAG2 (BAG cochaperone 2)
- AGAP2 (ArfGAP with GTPase domain, ankyrin repeat and PH domain 2)
- ZFPM1 (zinc finger protein, FOG family member 1)
- CFL1 (cofilin 1)
- APEH (acylaminoacyl-peptide hydrolase)
- GPHN (gephyrin)
- HTRA1 (HtrA serine peptidase 1)
- NTF3 (neurotrophin 3)
- CNTN2 (contactin 2)
- MYBPC1 (myosin binding protein C1)
- ADRA1D (adrenoceptor alpha 1D)
- GAL (galanin and GMAP prepropeptide)
- PTN (pleiotrophin)
- ISL1 (ISL LIM homeobox 1)
- CALCA (calcitonin related polypeptide alpha)
- MARCHF7 (membrane associated ring-CH-type finger 7)
- CAMP (cathelicidin antimicrobial peptide)
- GAD1 (glutamate decarboxylase 1)
- MNX1 (motor neuron and pancreas homeobox 1)
- RET (ret proto-oncogene)
- TAC1 (tachykinin precursor 1)
- GDNF (glial cell derived neurotrophic factor)
- GAD2 (glutamate decarboxylase 2)
- SOD2 (superoxide dismutase 2)

Set: gamma-motoneuron
A smaller neuron whose cell body is found in the ventral horn of the spinal cord that innervates intrafusal fibers. (BRENDA Tissue and Enzyme Source Ontology, BTO_0003806)
